PD181300
Homo sapiens, Probes & Drugs

Targets (15):
- TUBA1A (tubulin alpha 1a): biochemical pActivity 5.68
- TUBA1B (tubulin alpha 1b): biochemical pActivity 5.68
- TUBA1C (tubulin alpha 1c): biochemical pActivity 5.68
- TUBA3C (tubulin alpha 3c): biochemical pActivity 5.68
- TUBA3E (tubulin alpha 3e): biochemical pActivity 5.68
- TUBA4A (tubulin alpha 4a): biochemical pActivity 5.68
- TUBB (tubulin beta class I): biochemical pActivity 5.68
- TUBB1 (tubulin beta 1 class VI): biochemical pActivity 5.68
- TUBB2A (tubulin beta 2A class IIa): biochemical pActivity 5.68
- TUBB2B (tubulin beta 2B class IIb): biochemical pActivity 5.68
- TUBB3 (tubulin beta 3 class III): biochemical pActivity 5.68
- TUBB4A (tubulin beta 4A class IVa): biochemical pActivity 5.68
- TUBB4B (tubulin beta 4B class IVb): biochemical pActivity 5.68
- TUBB6 (tubulin beta 6 class V): biochemical pActivity 5.68
- TUBB8 (tubulin beta 8 class VIII): biochemical pActivity 5.68
